M.myeloid, NA
Homo sapiens, singleCellBase

Papers: Intra-and Inter-cellular Rewiring of Human Colon during Uicerative Colitis
Tissue: NA

Markers, PMID 31348891 (38):
- LRRC25 (leucine rich repeat containing 25)
- RP11-556E13.1
- LILRB2 (leukocyte immunoglobulin like receptor B2)
- VSIG4 (V-set and immunoglobulin domain containing 4)
- FCGR1BP (Fc gamma receptor Ib, pseudogene)
- CD1E (CD1e molecule)
- CSF1R (colony stimulating factor 1 receptor)
- FPR3 (formyl peptide receptor 3)
- MSR1 (macrophage scavenger receptor 1)
- CD209 (CD209 molecule)
- ATP6V0D2 (ATPase H+ transporting V0 subunit d2)
- RP11-365O16.3
- HK3 (hexokinase 3)
- MS4A6A (membrane spanning 4-domains A6A)
- MS4A7 (membrane spanning 4-domains A7)
- TIFAB (TIFA inhibitor)
- CD163 (CD163 molecule)
- CLEC9A (C-type lectin domain containing 9A)
- CPVL (carboxypeptidase vitellogenic like)
- PLA2G7 (phospholipase A2 group VII)
- CLEC10A (C-type lectin domain containing 10A)
- GPR84 (G protein-coupled receptor 84)
- LILRB5 (leukocyte immunoglobulin like receptor B5)
- CLEC4A (C-type lectin domain family 4 member A)
- IGSF6 (immunoglobulin superfamily member 6)
- CRHBP (corticotropin releasing hormone binding protein)
- OL
- ADORA3 (adenosine A3 receptor)
- ASGR2 (asialoglycoprotein receptor 2)
- TREM2 (triggering receptor expressed on myeloid cells 2)
- MPEG1 (macrophage expressed 1)
- MS4A4A (membrane spanning 4-domains A4A)
- FCGR1A (Fc gamma receptor Ia)
- RP5-899E9.1
- MNDA (myeloid cell nuclear differentiation antigen)
- CD300C (CD300c molecule)
- P2RY13 (purinergic receptor P2Y13)
- SDS (serine dehydratase)
